Organism: Canis lupus familiaris
Source: Gene Ontology annotations
Aspect: biological process
Evidence codes: IBA biological aspect of ancestor; IEA electronic annotation

Genes annotated directly (2):
- SGMS1: involved in, IBA; IEA
- SGMS2: involved in, IBA; IEA

Genes annotated directly: involved in, IEA (9):
ABCA8, CERS1, CERS4, CERS5, DEGS1, KDSR, OSBP, SPTLC1, SPTLC2

GO term: sphingomyelin biosynthetic process
The chemical reactions and pathways resulting in the formation of sphingomyelin, N-acyl-4-sphingenyl-1-O-phosphorylcholine.
Identifier: GO:0006686
Synonyms: sphingomyelin anabolism; sphingomyelin biosynthesis; sphingomyelin formation; sphingomyelin synthesis
Parent terms: is a sphingomyelin metabolic process; is a phospholipid biosynthetic process; is a sphingolipid biosynthetic process
